Organism: Arabidopsis thaliana
Source: Gene Ontology annotations
Aspect: biological process
Further genes annotated only to more specific terms: 589
Evidence codes: IMP mutant phenotype

Genes annotated directly (2):
- AT5G63620: acts upstream of or within, IMP PMID:28918565
- POP2 (Pyridoxal phosphate (PLP)-dependent transferases superfamily protein): acts upstream of or within, IMP PMID:17971036

GO term: response to alcohol
Any process that results in a change in state or activity of a cell or an organism (in terms of movement, secretion, enzyme production, gene expression, etc.) as a result of an alcohol stimulus.
Identifier: GO:0097305
Parent terms: is a response to oxygen-containing compound
Child terms with annotated genes: response to abscisic acid (580); response to vitamin B1 (2); response to ethanol (1); response to cycloheximide (5); cellular response to alcohol (162); response to rapamycin (1)
